# porphyrin-containing compound biosynthetic process

Organism: Dictyostelium discoideum
Source: Gene Ontology annotations
Aspect: biological process
Evidence codes: IBA biological aspect of ancestor; IEA electronic annotation

The chemical reactions and pathways resulting in the formation of any member of a large group of derivatives or analogs of porphyrin. Porphyrin consists of a ring of four pyrrole nuclei linked each to the next at their alpha positions through a methine group.

Genes annotated directly (4):
- DDB_G0280411 (hypothetical protein): involved in, IEA; IBA
- hemG (protoporphyrinogen oxidase): involved in, IEA
- hemF (coproporphyrinogen III oxidase): involved in, IEA
- hemE (uroporphyrinogen decarboxylase): involved in, IEA

Further genes annotated to more specific terms (7):
- hemC (hydroxymethylbilane synthase)
- hemD (hypothetical protein)
- coxA (cytochrome c oxidase assembly protein)
- hemH (hypothetical protein)
- hemB (delta-aminolevulinate dehydratase)
- hemA (5-aminolevulinate synthase)
- cox10 (UbiA prenyltransferase family protein)

Identifier: GO:0006779
Parent terms: is a porphyrin-containing compound metabolic process; is a tetrapyrrole biosynthetic process
Child terms with annotated genes: uroporphyrinogen III biosynthetic process (1); heme biosynthetic process (9)
